Organism: Bos taurus
Source: Gene Ontology annotations
Aspect: molecular function
Evidence codes: IBA biological aspect of ancestor; IEA electronic annotation

Genes annotated directly (3):
- SLC26A8 (solute carrier family 26 member 8): enables, IBA; IEA
- SLC26A2 (solute carrier family 26 member 2): enables, IBA; IEA
- SLC26A7 (solute carrier family 26 member 7): enables, IBA; IEA

Genes annotated directly: enables, IBA (4):
SLC26A10, SLC26A3, SLC26A4, SLC26A5

GO term: oxalate transmembrane transporter activity
Enables the transfer of oxalate from one side of a membrane to the other. Oxalate, or ethanedioic acid, occurs in many plants and is highly toxic to animals.
Identifier: GO:0019531
Synonyms: oxalic acid transporter activity
Parent terms: is a dicarboxylic acid transmembrane transporter activity
